GO0060017 parathyroid gland development
Mus musculus, miEAA, miRWalk GO mature

microRNAs (10):
- mmu-miR-340-5p
- mmu-miR-149-5p
- mmu-let-7b-5p
- mmu-miR-15a-5p
- mmu-miR-425-5p
- mmu-miR-301b-3p
- mmu-miR-182-5p
- mmu-miR-122-5p
- mmu-miR-297a-5p
- mmu-miR-541-5p
